epithelial cell
Homo sapiens, Harmonizome dataset TISSUES Text-mining Tissue Protein Expression Evidence Scores

Cell that cover the surface of the body and line its cavities. (BRENDA Tissue and Enzyme Source Ontology, BTO_0000414)

Set type: tissue
Association: protein-tissue associations from automated text-mining of biomedical literature
Measurement: association by text-mining

Genes (1650):
CDH1, NPHS1, TGFB1, CFTR, NPHS2, FN1, MUC5B, TJP1, MUC2, TG, SYNPO, AMELX, FGF7, TP53, AMELY, KRT14, CD2AP, OCLN, KRT8, MUC1, ALB, CXCL8, PCNA, KRT7, TNF,
EGFR, AKT1, CD79A, KRT18, ICAM1, IL1B, ESR1, PIGR, MET, KRT5, HGF, DNAH8, KRT19, CD44, LRP2, CASP3, CLDN7, AR, CD4, AMBN, CDC42, SRC, ACTN4, SMAD2, CLDN1,
TSLP, TLR4, RAC1, PARD6A, RAC3, HRAS, MMP9, PGR, TFF3, ALPL, CDH2, ALPP, ALPG, MMP2, PTGS2, FGF1, FGFR2, WT1, INS, KRT20, ERBB2, TSHR, EZR, IGF1, IL1A,
KRT3, CCN2, TLR2, MUC4, CCND1, SFTPC, CCL2, SMAD3, GJA1, ACP3, JUN, SLC5A5, STAT3, LTF, IL6, NOTCH1, MUC6, ENAM, TF, BAX, CTNNB1, KIRREL1, VCL, NKX2-1, DEFB4A,
FASLG, DNTT, MMP20, SCGB1A1, CDKN1A, CXCL5, KLK3, NECTIN1, ILK, CDX2, LYZ, CLDN4, TPO, TFF2, FGF2, CDKN2A, VEGFA, PALS1, TRPC6, DSP, TGFBR2, KRAS, AQP1, AQP5, NHERF1,
S100A4, TNC, PKD1, CD68, HBEGF, SDC1, CCL20, TLR3, PAX8, NRAS, TLR5, CXCL10, CAV1, TGFB3, LAMB2, TJP2, EPCAM, SI, SPP1, KRT4, AFDN, MUC3A, CLCA1, SMAD4, CHGA,
CSN1S1, PTPRO, JUP, SLC26A4, MMP7, FGF10, IVL, MTOR, FCGRT, CEACAM1, FTH1, TGFB2, CSF2, GLB1, TIMP1, NFKBIA, PLAU, PLG, FTL, AREG, PTGER4, CSN2, STAT1, TFF1, MSN,
SMAD7, CAMP, CALCA, PATJ, ZHX2, SLPI, PTEN, KRT13, ENO2, CLDN3, IL13, MME, PXN, MMP1, ABCG2, LGALS3, KRT12, DECR1, BMP7, CTNND1, ACE, ZEB1, SOD2, RARA, LGR5,
AQP2, RDX, AQP3, CAT, VIP, APC, STAT6, MKI67, MYD88, ESR2, FOXJ1, CA2, NOD1, CD34, TGFBR1, SFTPB, SHH, LCT, CD46, CALM1, NOD2, PDPN, CALM3, CALM2, AMTN,
SPINT1, AFP, CD40, DNM2, ECT2, THY1, ANXA5, VCAM1, DEFB1, CD55, FGFR1, MMP3, MAPK8, DMBT1, PROM1, HLA-B, FOS, PPARG, CUBN, GAST, TIMP2, BCL2, TERT, DPP4, NID1,
KLK4, ELANE, MMP14, KLF4, LGALS7, CDKN1B, SST, DAG1, SEBOX, ITGB4, GSTA1, GSTA3, ITGA6, TAC1, GSTA4, CDK4, CXCL1, ZEB2, ST14, GSTA2, MUC16, ANPEP, RELA, SYP, BMP4,
CASP8, SPDEF, CGN, IQGAP1, HMOX1, CARD17P, ODAM, ACTG1, TFRC, BCL2L1, STX3, ITGB1, RET, TNFRSF1A, STX2, PIP, PLA2G1B, HNF4A, NR3C2, TUFT1, PTCH1, RAB13, PAX2, LCN2, SDC2,
PKD2, FLT1, NES, KRT15, ANK1, DSG2, F11R, PTPRN2, HGFAC, ANXA2, CRYGS, KITLG, LAP3, PODXL, CD86, P2RY2, SFTPD, PLA2R1, CTTN, DES, GFAP, MPV17, CCL11, ACTB, SERPINE1,
EDN1, MPO, LAMP1, DLG1, CEACAM6, NGF, AVP, CDK2, SFN, IL4, TSPO, PTHLH, MARVELD2, KNG1, MAPK3, PGF, VDR, IFNA1, MAPK14, NPS, NHERF2, PTPN11, TLR9, S100A9, HIF1A,
GCG, LALBA, JAG1, ABCB1, CTSD, PTGS1, IGFBP3, GAPDH, MUC7, RIGI, TNFSF10, ATP11A, PTPRU, CCL5, CXCL12, ERBB3, CLU, GGT1, AP1M2, ITGA2, RNGTT, DAB2, CR1, COL7A1, DUOX1,
PARP1, ERBB4, SLC7A7, RAB11A, CD24, MST1, PRL, PDGFB, CXCL2, HBA1, KLF5, CXCR2, DUOX2, CASP9, MIB1, PRF1, FOXA2, IL10, MYC, CDX1, DEFA5, IGFBP5, S100A8, FLG, HSPA4,
HBA2, TBX1, CCL13, MFGE8, NOS3, PHF13, RB1, NR3C1, ADSL, KRT17, RETNLB, PAEP, NCAM1, ITGAM, OXTR, LGALS1, ADAM17, CXCL9, ARF6, JAK2, SGK1, AQP4, EIF2AK3, LMX1B, CXCL6,
GRP, HAVCR1, MGAM, CCL17, ANXA1, C3, F2RL1, PROS2P, PKP4, KRT1, SNAI1, HSD17B1P1, ATG16L1, TIAM1, TTR, ST8SIA2, SOX2, MICALL2, NGFR, PTGES, NOTCH2, TJP3, LY96, COL4A3, ITGA3,
CTSB, TLR1, MYH9, HLA-C, B3GAT1, AGR2, CRYAA, EPHA2, EPB41, SLC2A1, CD59, RNASEH2A, FYN, PTH, STK11, GOT2, MYO5B, ITGAE, RAB8A, CTSL, GPX1, DSPP, NOTCH2NLA, THBS1, KRT81,
P2RX7, EDA, PKD1P6, AKR1B1, ODC1, CRLF2, BSG, GJB1, TWIST1, HSP90AA1, DSG3, MYO6, CCR3, MNX1, SCNN1A, GUCY2C, COL17A1, ATOH1, CCL3, MMP11, MAPK1, CD80, NOX4, TGM2, SPARC,
PPY, ITGB6, SOX9, IL17A, CD40LG, CLDN18, F8, BRCA1, BMI1, CCR5, PRSS8, MAL, HLA-DRB1, ANO1, SLC26A3, MICA, B2M, REN, PIGA, ELF5, GJB2, PDLIM7, GLI1, STAT5A, PAK1,
AHR, HSPD1, AGER, PAX6, S100A6, CALB2, KRT16, MMP13, IL2, RNASE3, IGF1R, IL22, CXCR3, NPPA, S100A7, NOS2, PKP1, PARD3, AIRE, SLC3A1, CDKN1C, FUT4, INF2, AP1M1, FOLH1,
FSCN1, PRLR, LEF1, TXN, OVGP1, GPX4, SERPINB1, CLCA4, SLC5A8, NPR1, HSD17B2, CTSS, GUK1, KLK1, PLCE1, SMO, PTPN12, CD9, LOX, BIRC5, IL33, PTPN3, MDM2, KRT86, TRO,
FOXN1, GPX5, SCNN1B, SCNN1G, MMP25, KLF10, DSG1, IKBKB, MARK2, EXOC3, GSTP1, ACTA1, MECOM, CALCOCO2, CNTN1, CD58, GRB2, CXCL11, MIF, IRF1, ITGA4, NEDD4L, MIP, H3-7, SERPINH1,
BECN1, SCRIB, PLEKHA7, ITGB7, H3-3B, H3-3A, MIR21, CD151, TRPV6, ADCY2, MYLK, IL22RA1, ANGPT1, PTGDS, HMGB1, HSD11B2, SOCS3, FGFR3, ENPEP, NUMB, IL18, BIRC3, SHROOM3, CCR6, LAMA5,
NEUROG3, VANGL2, CCR2, AKR1C3, TNS2, TROAP, IGFBP2, CAV2, STX1A, HDAC9, CCL25, FBXL20, MYO1E, CLCA2, IL5, IGSF5, TPM1, HNF1B, CYP1A1, CADM1, RAB25, AQP8, OSM, FOXA1, ETS1,
NT5E, FGF9, FGF4, IL1RN, BCL2L11, YES1, LDLR, OSGEP, SAR1A, CXCR1, CREB1, BAHD1, DEFB103B, DCN, PTPRD, ATM, SMPDL3B, ARPP21, DSC2, MUC13, FOXP3, SLC2A2, JAK1, KRT10, SYCN,
LAMP2, PI3, CTSE, RELB, ACE2, IRF3, S100G, VIM, SLC9A3, RALA, GUSB, CLDN6, ATP4A, ARF3, PDGFRB, ATP12A, HPSE, SLC4A2, SP1, DLL1, IL32, EEA1, PRKN, EFNA1, PSMC6,
CCND3, APOL1, TICAM2, ADAM10, LEP, CA3, MUC12, ELF3, GSN, BTC, DDIT3, IL11, TUBA1A, IDO1, NTN1, RAP2B, RAB1B, SELE, EGR1, LIN7A, REL, AMACR, DDR1, FUT2, IGF2,
MMP10, NOG, SLC46A2, CMIP, ANKK1, AGT, ITGAV, TRPV1, VCAN, H2AX, EDNRA, PKN1, DCLK1, ITGB2, RBP1, VWF, RBPJ, ATG5, LATS1, FOXA3, DDN, TNFRSF1B, CRK, HNF1A, UMOD,
LAMC2, AGTR1, NOS1, ITGA5, CBL, SPRR1B, CLDN5, CX3CL1, BGN, HYAL2, DSC3, SERPINA4, CCK, EREG, YAP1, CRYAB, NOX1, XBP1, ABO, ADM, MCAM, GZMB, SLC25A16, ERVW-1, STOM,
CALB1, FMN1, ITGB8, GP2, RAC2, G6PD, IGFBP1, KIRREL2, COL4A4, TREH, GLA, SDC4, TRPV5, NOTCH4, PLS1, NRP1, TAP1, XIAP, TBK1, ID2, HSPA8, KRT6A, FGFR4, WNT2, FZD6,
BCAM, FADD, VEGFC, ELF4, EPHA1, ZYX, PKHD1, CCNB1, CA7, ABCC4, C5AR1, BIRC2, ARHGDIA, CX3CR1, TRAF6, RARS1, CDH11, FST, NANOG, UGT1A7, FOXE3, INSR, ATP6V1G1, ITGB3, WNT5A,
MSX2, ARHGEF1, DEFB103A, CHIA, IL17C, ATP6AP2, UGT1A10, UGT1A8, UGT1A5, ANXA7, SFRP1, NLRP3, GNAT3, UGT1A4, ARL14, MAP7, CA6, RPS6KB1, AQP9, CA9, UGT1A9, CSK, HPGDS, CDK1, MPDZ,
HSP90B1, FCGBP, PIK3CA, CXADR, LGALS7B, RNASE7, FHIT, MDK, KL, CXCR4, HLA-A, SLC4A4, FSCN3, CD63, KDR, IL15, EXOC5, UBB, CRB3, RETN, MAGI2, MB, LCK, CXCL3, CLCN5,
HMGA2, LONP1, MUC17, UGT1A1, DKK1, CANX, GRHL2, SPRY1, DUOXA2, FSCN2, TLR7, ANK3, BAIAP2, CTRL, VAMP8, TRPV4, S100A11, BMP2, PLEK, COL4A5, FOSL1, CXCL16, TSC2, MMP8, SLC9A1,
ANGPT2, FOXM1, CALR, IL1R1, MYO5C, MMP12, PGLYRP1, BPI, TIMP3, HLA-E, GDNF, PKP3, NFIC, GGT2P, PRKD1, ID1, MYO1D, VASP, SKAP2, ALOX15B, NSF, CDH5, TYRO3, PDZK1, WNT3,
PLAT, A1BG, LEPR, CASR, SRSF1, IHH, TRAC, DICER1, KCNQ1, GATA3, CLCN3, DOCK1, PTK6, CALD1, PRSS16, ITGA1, CD276, CCN1, HBE1, PDE4A, MUC20, MCM7, NEXN, PARD3B, ATF3,
VIL1, CCL24, IFNL1, S100A10, PLA2G2A, MAP2K3, GRPR, TNFSF13B, ARHGEF18, NCK1, STX4, YBX3, IRGM, TNS1, CTSG, CD1D, TRPM6, CTSA, TLR6, SPRR2A, BCAR1, MAL2, CST3, RHOB, BMPR1A,
POMC, NFIX, CST4, CCL22, FPR2, CCND2, IFNB1, RAB17, FURIN, ANXA4, GJB6, HES1, CD5, EPHB4, ATP6V0A1, WNT3A, FUT1, ABCC3, IL9, SLC12A1, ABCC1, CYP27B1, PLEKHH2, PRTN3, CEACAM7,
HEBP1, ITGAL, SMAD6, LPO, SEMA3A, WASL, NR1H4, GYPC, LUM, POPDC1, LORICRIN, KLF9, IGFBP6, F3, SMAD5, RALB, ABCC2, TAGLN, PTCH2, GSK3B, S100A2, ROCK1, SLURP1, SLC26A6, NTRK1,
IL7, GATA6, ARFRP1, PTPRC, KLRK1, SIRT1, SACK1B, TGM1, SYMPK, AXIN1, JAM3, SLC47A1, NECTIN4, MARCKS, EHF, OSMR, SRF, MYH11, MAPK9, FGF6, TACR1, FGF3, GADD45A, CDHR2, SPG7,
UBC, PTN, MYO7A, ROCK1P1, MADCAM1, MCM2, RHBG, AIFM1, IGF2R, BYSL, MSX1, NMRAL1, HPRT1, RPS27A, MSMB, CEBPD, SLC6A19, RUNX3, FOXE1, KCNMA1, SLC4A5, CBLIF, MYO9A, SCARB2, CXCL14,
AMOTL1, AKT2, NTS, SCARB1, ZMPSTE24, CCL26, AXIN2, NEDD4, FZD8, SLC4A9, RAG1, PARD6B, ERP29, HDAC6, HDAC1, KRT2, NFIA, CAMSAP3, SERPINA1, CD36, CSF1, FOXF1, LPA, IRAK1, IRF7,
PHYH, LRPAP1, LRRC40, TFAP2A, TCF21, MICB, GNAS, P4HB, CXCL13, CMA1, SALL1, S100P, HPN, SHBG, DLL4, RAB3D, CHRNA4, CDH6, MGAT5, LMO7, PRNP, TGFA, SPAG11B, CASK, SSX2IP,
AMOT, HMGCR, NFAT5, VAMP3, SYK, RASSF1, ACTA2, CSF1R, PTAFR, GLCCI1, CR2, NPPC, CD74, HAS3, NFIB, NPY, MGP, FAM20C, CABIN1, PLA2G4A, SDK1, ADD1, TRAF1, ATP1B1, ICAM3,
FOXP2, SERPINB6, GATA4, TMPRSS2, ATG7, DNAI1, CDK6, ATP6V1A, SLC7A9, DUOXA1, BRCA2, ARHGAP35, IL26, GRN, VHL, ARG1, ACO2, SDF4, SRY, ETV4, TAT, MAP4, ENO1, TMSB4X, PTPN6,
CLDN15, NEUROD1, HLA-G, CLMP, WNT11, CLDN14, SIPA1L3, CLDN10, CCL7, LGALS4, WNT7A, IL31, TGOLN2, EXOC2, TP63, CHST14, CKAP4, GAB2, MRC1, EPB41L5, SLC22A2, NOTCH3, KCNIP4, SQSTM1, DENND5A,
CSTA, CLNS1A, CUX1, ARHGEF7, RACK1, BEST2, SHROOM2, PYY, PROM2, SLC23A1, STAT2, SLC1A5, ICAM2, TRPM7, MIR203A, FBLN1, GSR, PDGFRA, EDNRB, PLCG1, APOE, CEBPB, MMAA, WTIP, ZFYVE9,
MICOS13, CD47, CDH13, MYO1A, JUND, CD19, EFNB1, SLC10A2, TRIP10, LRRC7, STXBP2, BEST1, TNFRSF12A, RFX2, EPX, MLH1, EPHB2, SMAGP, IL16, IL2RA, ERBIN, OR7A5, OR6Q1, OR7C1, TRAF3,
NPHP1, HOXA5, CLDN16, THBD, DAO, PAK2, CTSH, RHCG, CD82, ATP2A3, ACHE, ACKR1, AKR1C2, DAND5, COA8, PCNT, SIGIRR, MMP26, EPHB3, FOXL1, GLI2, PGLYRP4, PTGDR2, PTPA, TICAM1,
OLFM4, CCL8, KRTAP11-1, WWC1, CIITA, WNT1, DEFA6, LMAN2, PGLYRP2, RAB10, SIX2, NFX1, DCTN1, RPSA, HLA-DMA, AP2M1, FRY, INPPL1, VAV2, DEFB104B, RAG2, BMP6, PAK4, SLC13A2, ECE1,
CYP2B6, MAVS, PRDX6, GRIK4, ESRP2, AJAP1, CD69, TRADD, KRT9, RASA1, UNC13B, TRPC1, MSH2, HS2ST1, SKP2, CCNI, CDK5, SLC11A2, P2RX4, CORIN, EOGT, NFE2L2, ACP2, CLDN2, LIFR,
TRPC5, KRTAP3-2, ADCYAP1, SPAM1, XDH, REG3A, SAA1, MT1E, GCNT3, ITGA9, PPFIBP2, UBE3A, NONO, EZH2, PTK2, WIF1, SLC6A4, HSD17B6, PTGES3, CRABP2, CD209, P2RX2, NKD1, JAG2, PKM,
KAT5, LGALS2, CA1, SLC30A1, LYN, MX1, MAP1LC3B, STC1, STS, HPX, CCL28, BAD, UBA52, WAS, RUNX2, DNASE1, TEK, HNRNPA2B1, CD81, PRDX5, MBTPS1, CDH16, ESRP1, GALNT6, GAL,
IL33R, RAPGEF2, HGS, LAMB3, GOT1, SLCO4A1, NELFCD, HRH4, ELAVL3, ANG, FOXC1, CRIM1, IL17RC, TWIST2, JMJD6, DUSP10, MERTK, TFG, UGT1A3, P2RY6, FRS2, FRMPD2, SLC16A10, ST3GAL4, LIMA1,
TYR, G6PC1, FPR1, B3GALNT1, NFKBIB, ATP6V1B2, FBN1, PPL, BMP1, MRPS7, EIF4EBP1, AQP10, VIPR1, RIN1, PRSS3, ABCA1, ACVR2A, CXCR6, SLCO1C1, BMX, CA4, RBBP4, TMPO, HPGD, CHEK1,
SHANK2, SNAP23, MCF2, CTNNA1, CYLD, LPAR2, HSD3B1, SLC4A1, PTPRJ, BDNF, CCNE1, PLA2G10, FLNB, SLC16A3, HOXB5, TGFBI, FES, KLK2, SLC16A1, PRKCSH, HS3ST6, MICALL1, BPIFA1, CHAT, PCDH11Y,
ROR2, FABP1, MAP2, RAP1B, MARVELD3, CRB1, SLC22A8, RAB27B, SLC22A6, RAB11B, BMP5, MAFB, PAX4, KIRREL3, WDR72, CASP2, TMPRSS15, ATP2B2, POR, MAPT, CYP1A2, ATP2C1, GSTM2, F2R, HBD,
UGT1A6, ABCA3, BCHE, BGLAP, MED28, ADA, PVR, PRDX1, HEY1, CTLA4, ATAD2, MPP3, ALOX15, UBN1, VILL, HES6, HSPA5, AQP7, VPS11, SLC5A11, PLAUR, MTCL2, PROX1, PATE2, STEAP1,
FAP, COL1A2, AZU1, AK6, TINAG, DIO1, PPARA, NDRG1, LIN7C, CCL4, C3AR1, CYP1B1, SLC16A4, SELENOS, MFSD1, FAM20A, SLC9A2, FZD4, FLOT2, KIF3A, CHRM3, CD163, PHB1, CTNND2, INVS,
ROCK2, NUMA1, TNFRSF14, ANXA13, RIPK1, IRS1, ALCAM, GPX2, SEL1L, CSH1, HMX1, COL5A2, CHI3L1, WNT7B, GPX3, CLEC2B, ALPI, EPS15, FASN, VEZT, PFN1, NHERF4, RELL2, SACK1C, SACK1E,
AXL, OR10A5, NUCLEOLIN, RHO, JAK3, WNT10A, CLIC5, ATP6V1E1, MYO9B, UNC5CL, MAML2, IFNL2, JADE1, COL18A1, ORAI1, KHDRBS1, IL36A, RIPK2, ATP6V1E2, HRH2, SFTPA2, DBI, UBE2H, SEPTIN5, RLBP1,
KIFC3, ANGPTL4, ARHGEF2, PDE5A, ZBTB49, OR5P2, ARHGAP1, WNT9B, HOXA10, LGALS14, TRPC3, TLK2, ITPR3, CITED1, CSH2, FOXO1, MIR17, LYNX1, AMBP, ADAT2, TALDO1, DEFB105B, GNRH1, L1CAM, KCNJ1,
NTF4, EVL, ILDR2, MCM8, ALOX5, ANXA3, FLNA, ISX, FERMT1, GLIPR2, PTF1A, CD274, TAS2R38, BMPR2, FZD1, MIR192, FZD2, ALK, TSPAN11, ISL1, BSPRY, PRKDC, APOB, CALCRL, SCGB3A2,
E2F5, STK26, CLDN11, DLG3, CAST, WDR83, NTRK3, ARF1, SLC41A1, EYA1, PTK2B, NEO1, ROS1, GCNT1, PLK1, RDH11, IFI35, UPK1A, EPOR, NCOA2, CDCP1, LOXL2, ATR, EXOC7, TIA1
